Organism: Homo sapiens
Source: miEAA, NPInter mature

microRNAs (1):
- hsa-miR-25-3p

microRNA set: DKK4
